Set: Human T-lymphotropic virus 3 protease (gene: pro)
Species: Homo sapiens
Database: Enrichr library Virus-Host PPI P-HIPSTer 2020
Set type: human proteins that interact, or are predicted to interact, with a virus or viral protein
Resource: http://phipster.org/

Genes (45):
CSNK2A1, ERVK-18, KIR3DS1, SUMO1, ERVK-24, GSK3B, ERVK-25, SFN, ERVK-8, ATM, CTNNB1, ILK, ARHGEF4, ERVK-10, YWHAH, VCP, EPRS1, SRC, STAT3, HERV-K104, ERVK-19, VCAM1, YWHAQ, ASPRV1, BAG3,
SMAD3, STAT1, ERVK-7, FN1, EP300, YWHAE, YWHAB, EGFR, HSP90AB1, AHCY, GRB2, YWHAG, YWHAZ, APP, ERVK-9, HERVK_113, BRCA1, ERVK-6, PFAS, ERVK-21
